# Hoxa2 (homeobox A2)

Organism: Mus musculus
Source: TFLink, small- and large-scale evidence

Targets (4):
Meox1, Pcp4, Runx2, Six2
